fructose metabolic process
Xenopus laevis, Gene Ontology annotations

The chemical reactions and pathways involving fructose, the ketohexose arabino-2-hexulose. Fructose exists in a open chain form or as a ring compound. D-fructose is the sweetest of the sugars and is found free in a large number of fruits and honey.

Identifier: GO:0006000
Synonyms: fructose metabolism
Parent terms: is a hexose metabolic process
Aspect: biological process
Evidence codes: IEA electronic annotation

Genes annotated directly: acts upstream of or within, IEA (7):
pfkfb2.L, pfkfb3.S, pfkfb3.L, khk.S, pfkfb1.S, pfkfb4.L, pfkfb4.S
